Organism: Mus musculus
Source: Enrichr library Azimuth 2023
Set type: marker genes of a cell type
Resource: https://azimuth.hubmapconsortium.org/

Genes (9):
Cped1, Slc7a11, Ptgds, Bmp6, Bnc2, Rspo2, Cftr, Atp13a5, Ctxnd1

Gene list: Mouse Motor Cortex-cluster-vascular Lepotomeningeal Cell 3
